Organism: Homo sapiens
Source: Orphanet rare diseases and associated genes

Associated genes (1):
- RBM8A (RNA binding motif protein 8A): disease-causing germline mutation(s), PMID:22366785

Disease: Thrombocytopenia-absent radius syndrome
A rare congenital malformation syndrome characterized by bilateral absence/hypoplasia of the radii with presence of both thumbs, and thrombocytopenia. Additional manifestations can include cow's milk allergy, anomalies of the lower limbs, heart and genitourinary system.
Identifier: ORPHA:3320
Parent terms: is a Syndrome with limb reduction defects; is a Syndromic constitutional thrombocytopenia; is a Genetic syndrome with limb reduction defects
